Organism: Homo sapiens
Source: miEAA, NPInter mature

microRNAs (30):
hsa-miR-105-3p hsa-miR-1263 hsa-miR-1272 hsa-miR-129-1-3p hsa-miR-129-2-3p hsa-miR-143-3p hsa-miR-1827 hsa-miR-185-3p hsa-miR-24-2-5p hsa-miR-3147 hsa-miR-3149 hsa-miR-33a-3p hsa-miR-34a-3p hsa-miR-34c-3p hsa-miR-4268 hsa-miR-4306 hsa-miR-4311 hsa-miR-4318 hsa-miR-4330 hsa-miR-449a hsa-miR-449b-3p hsa-miR-486-3p hsa-miR-493-3p hsa-miR-552-3p hsa-miR-586
hsa-miR-657 hsa-miR-675-3p hsa-miR-764 hsa-miR-875-3p hsa-miR-936

microRNA set: CDH13
